negative regulation of melanocyte differentiation
Danio rerio, Gene Ontology annotations

Any process that stops, prevents, or reduces the frequency, rate or extent of melanocyte differentiation.

Identifier: GO:0045635
Synonyms: down regulation of melanocyte differentiation; down-regulation of melanocyte differentiation; downregulation of melanocyte differentiation; negative regulation of melanophore differentiation
Parent terms: is a regulation of melanocyte differentiation; is a negative regulation of pigment cell differentiation
Regulates: negatively regulates melanocyte differentiation
Aspect: biological process
Evidence codes: IMP mutant phenotype

Genes annotated directly (1):
- gdf6a (growth differentiation factor 6a): acts upstream of or within, IMP PMID:31868592
